Organism: Homo sapiens
Source: DSigDB
Evidence: text mining of abstracts

Genes named with it (4):
- ATP8A2 (ATPase phospholipid transporting 8A2): PMID 23323214, 20121944, 21552434, 19906644, 20739284, 24405865
- DDR2 (discoidin domain receptor tyrosine kinase 2): PMID 20673211, 23261987, 23261987, 21286325, 22937241, 23342634
- PDC (phosducin): PMID 22404710, 22077835, 20099870, 23692511, 21341803, 22300533
- VIPR1 (vasoactive intestinal peptide receptor 1): PMID 20427470, 23642734, 23357554, 21868632, 21868632, 24789339

Compound: cocarboxylase
